# Palatine tonsil_CT2_Cycling B

Organism: Homo sapiens
Source: Harmonizome dataset HuBMAP ASCT+B Annotations
Set type: cell type
Association: gene-cell type associations from curated genetic association studies
Measurement: association by various assays and literature curation

Genes (12):
- ANLN (anillin, actin binding protein)
- CLSPN (claspin)
- NUF2 (NUF2 component of NDC80 kinetochore complex)
- NUGGC (nuclear GTPase, germinal center associated)
- CD19 (CD19 molecule)
- FAM111B (FAM111 trypsin like peptidase B)
- GTSE1 (G2 and S-phase expressed 1)
- MYBL1 (MYB proto-oncogene like 1)
- KIF4A (kinesin family member 4A)
- CDCA2 (cell division cycle associated 2)
- E2F8 (E2F transcription factor 8)
- KRT20 (keratin 20)

Link: http://purl.obolibrary.org/obo/CL_0000236
